ichthyosis
Xenopus laevis, Alliance of Genome Resources disease annotations

A skin disease characterized by drying and scaling of skin with the accumulation of thick scales and cracks that may be painful or bleed.

Identifier: DOID:1697
Synonyms: ichthyoses; non-syndromic ichthyosis; xeroderma; xerodermas
Parent terms: is a keratosis; is a Skin Abnormalities; is a Infant, Newborn, Diseases
Child terms with annotated genes: Stormorken syndrome (2); autosomal recessive congenital ichthyosis (22); Neu-Laxova syndrome 1 (2); keratosis pilaris atrophicans (3); photosensitive trichothiodystrophy 1 (1); CHIME syndrome (1); Sjogren-Larsson syndrome (2); X-linked ichthyosis (1); IFAP Syndrome (1); Keratitis-Ichthyosis-Deafness Syndrome (2)
Evidence codes: IEA electronic annotation

Associated genes (6):
- mdm2.L (MDM2 proto-oncogene L homeolog): marker via orthology, IEA based on MDM2 (Hsa)
- elovl1.S (ELOVL fatty acid elongase 1 S homeolog): implicated via orthology, IEA based on ELOVL1 (Hsa)
- elovl1.L (ELOVL fatty acid elongase 1 L homeolog): implicated via orthology, IEA based on ELOVL1 (Hsa)
- mdm2.S (MDM2 proto-oncogene S homeolog): marker via orthology, IEA based on MDM2 (Hsa)
- slc27a4.S (solute carrier family 27 member 4 S homeolog): implicated via orthology, IEA based on SLC27A4 (Hsa)
- slc27a4.L (solute carrier family 27 member 4 L homeolog): implicated via orthology, IEA based on SLC27A4 (Hsa)

Further genes annotated to more specific terms (35):
lrp1.L, st14.L, abca12.L, cers3.S, aldh3a2.L, sts.S, stim1.L, lrp1.S, pnpla1.L, abca12.S, alox12b.S, abhd5.L, phgdh.S, pnpla1.S, gjb2.S, pigl.L, phgdh.L, nipal4.S, nipal4.L, aldh3a2.S, st14.S, cyp4f22.S, sult2b1.L, cers3.L, mbtps2.L,
tgm1.L, ercc2.L, nsdhl.L, stim1.S, tgm1.S, nsdhl.S, sult2b1.S, abhd5.S, alox12b.L, gjb2.L
